Organism: Homo sapiens
Source: Harmonizome dataset GWASdb SNP-Phenotype Associations
Set type: phenotype
Association: gene-phenotype associations by manual GWAS curation
Measurement: genetic association by data aggregation from genome-wide association and other genetic association studies

Genes (85):
- TMEM150B (transmembrane protein 150B)
- MCM8 (minichromosome maintenance 8 homologous recombination repair factor)
- BRSK1 (BR serine/threonine kinase 1)
- LIN28B (lin-28 RNA binding posttranscriptional regulator B)
- ZNF483 (zinc finger protein 483)
- UIMC1 (ubiquitin interaction motif containing 1)
- RXRG (retinoid X receptor gamma)
- SKOR2 (SKI family transcriptional corepressor 2)
- CCDC85A (coiled-coil domain containing 85A)
- HELQ (helicase, POLQ like)
- PRIM1 (DNA primase subunit 1)
- CRTC1 (CREB regulated transcription coactivator 1)
- GAB2 (GRB2 associated binding protein 2)
- RHBDL2 (rhomboid like 2)
- TRIM66 (tripartite motif containing 66)
- BEGAIN (brain enriched guanylate kinase associated)
- PRRC2A (proline rich coiled-coil 2A)
- RBM6 (RNA binding motif protein 6)
- FTO (FTO alpha-ketoglutarate dependent dioxygenase)
- KLHDC8B (kelch domain containing 8B)
- SYCP2L (synaptonemal complex protein 2 like)
- KDM3B (lysine demethylase 3B)
- PHF21A (PHD finger protein 21A)
- ASH2L (ASH2 like, histone lysine methyltransferase complex subunit)
- AKT3 (AKT serine/threonine kinase 3)
- EEFSEC (eukaryotic elongation factor, selenocysteine-tRNA specific)
- TLK1 (tousled like kinase 1)
- LRP1B (LDL receptor related protein 1B)
- OLFM2 (olfactomedin 2)
- ECE2 (endothelin converting enzyme 2)
- SLC14A2 (solute carrier family 14 member 2)
- CYP19A1 (cytochrome P450 family 19 subfamily A member 1)
- SPOCK1 (SPARC (osteonectin), cwcv and kazal like domains proteoglycan 1)
- POLG (DNA polymerase gamma, catalytic subunit)
- ACKR1 (atypical chemokine receptor 1 (Duffy blood group))
- RORA (RAR related orphan receptor A)
- TACR3 (tachykinin receptor 3)
- FNDC4 (fibronectin type III domain containing 4)
- KIRREL3 (kirre like nephrin family adhesion molecule 3)
- B3GALNT1 (beta-1,3-N-acetylgalactosaminyltransferase 1 (Globoside blood group))
- IQCH (IQ motif containing H)
- DSCAML1 (DS cell adhesion molecule like 1)
- UNC13C (unc-13 homolog C)
- HTR4 (5-hydroxytryptamine receptor 4)
- AGAP1 (ArfGAP with GTPase domain, ankyrin repeat and PH domain 1)
- ZFHX4 (zinc finger homeobox 4)
- ANTXR1 (ANTXR cell adhesion molecule 1)
- NKX2-1 (NK2 homeobox 1)
- TDRD3 (tudor domain containing 3)
- BANK1 (B cell scaffold protein with ankyrin repeats 1)
- MYO16 (myosin XVI)
- DAPP1 (dual adaptor of phosphotyrosine and 3-phosphoinositides 1)
- DLGAP2 (DLG associated protein 2)
- PRDM5 (PR/SET domain 5)
- EXO1 (exonuclease 1)
- NLRP11 (NLR family pyrin domain containing 11)
- NCKAP5 (NCK associated protein 5)
- METAP1D (methionyl aminopeptidase type 1D, mitochondrial)
- NUSAP1 (nucleolar and spindle associated protein 1)
- ZRANB2-DT (ZRANB2 divergent transcript)
- KPNA3 (karyopherin subunit alpha 3)
- BANP (BTG3 associated nuclear protein)
- PNP (purine nucleoside phosphorylase)
- ADGRA2 (adhesion G protein-coupled receptor A2)
- SLC44A4 (solute carrier family 44 member 4)
- TLE4 (TLE family member 4, transcriptional corepressor)
- TRAF3IP2-AS1 (TRAF3IP2 antisense RNA 1)
- FLJ32955
- DYNC1H1 (dynein cytoplasmic 1 heavy chain 1)
- SGIP1 (SH3GL interacting endocytic adaptor 1)
- RNF44 (ring finger protein 44)
- VCAN (versican)
- SHISAL2A (shisa like 2A)
- DYNC2H1 (dynein cytoplasmic 2 heavy chain 1)
- DAZAP1 (DAZ associated protein 1)
- LRRC41 (leucine rich repeat containing 41)
- PADI2 (peptidyl arginine deiminase 2)
- MCTP1 (multiple C2 and transmembrane domain containing 1)
- NDUFA11 (NADH:ubiquinone oxidoreductase subunit A11)
- PRKN (parkin RBR E3 ubiquitin protein ligase)
- WRN (WRN RecQ like helicase)
- ARHGAP22 (Rho GTPase activating protein 22)
- PRIMPOL (primase and DNA directed polymerase)
- PRPF31 (pre-mRNA processing factor 31)
- EGF (epidermal growth factor)

Gene list: abnormality of the menstrual cycle
An abnormality of the ovulation cycle. (Human Phenotype Ontology, HP_0000140)
Link: http://jjwanglab.org/gwasdb/gwasdb2/gwasdb2/go_trait/HP:0000140
